# increased hepatocellular carcinoma incidence

Organism: Mus musculus (genes given as human orthologs)
Source: Harmonizome dataset MPO Gene-Phenotype Associations
Set type: phenotype
Association: gene-phenotype associations from phenotyping studies of knockout mice
Measurement: association by various assays depending on phenotype

Genes (54):
- ABCB4 (ATP binding cassette subfamily B member 4)
- ACOX1 (acyl-CoA oxidase 1)
- ANXA7 (annexin A7)
- APC (APC regulator of Wnt signaling pathway)
- ATM (ATM serine/threonine kinase)
- ATP11C (ATPase phospholipid transporting 11C (ATP11C blood group))
- BECN1 (beclin 1)
- BHLHA15 (basic helix-loop-helix family member a15)
- BHMT (betaine--homocysteine S-methyltransferase)
- BUB1 (BUB1 mitotic checkpoint serine/threonine kinase)
- BUB1B (BUB1 mitotic checkpoint serine/threonine kinase B)
- CBX7 (chromobox 7)
- CCNDBP1 (cyclin D1 binding protein 1)
- CDKN1A (cyclin dependent kinase inhibitor 1A)
- CERS2 (ceramide synthase 2)
- EAF2 (ELL associated factor 2)
- ENTPD5 (ectonucleoside triphosphate diphosphohydrolase 5)
- FAH (fumarylacetoacetate hydrolase)
- FBXO4 (F-box protein 4)
- FHIT (fragile histidine triad diadenosine triphosphatase)
- FOXM1 (forkhead box M1)
- GNMT (glycine N-methyltransferase)
- GTF2IRD1 (GTF2I repeat domain containing 1)
- HIC1 (HIC ZBTB transcriptional repressor 1)
- HTATIP2 (HIV-1 Tat interactive protein 2)
- IQGAP2 (IQ motif containing GTPase activating protein 2)
- LZTS1 (leucine zipper tumor suppressor 1)
- MAD1L1 (mitotic arrest deficient 1 like 1)
- MC4R (melanocortin 4 receptor)
- MCM4 (minichromosome maintenance complex component 4)
- MCM9 (minichromosome maintenance 9 homologous recombination repair factor)
- MIR122 (microRNA 122)
- MZF1 (myeloid zinc finger 1)
- NCOA5 (nuclear receptor coactivator 5)
- NR1H4 (nuclear receptor subfamily 1 group H member 4)
- PRDX1 (peroxiredoxin 1)
- PRKAR1A (protein kinase cAMP-dependent type I regulatory subunit alpha)
- PSMB9 (proteasome 20S subunit beta 9)
- RASSF5 (Ras association domain family member 5)
- RGPD1 (RANBP2 like and GRIP domain containing 1)
- RINT1 (RAD50 interactor 1)
- S100A4 (S100 calcium binding protein A4)
- SIRT2 (sirtuin 2)
- SMURF2 (SMAD specific E3 ubiquitin protein ligase 2)
- SPTBN1 (spectrin beta, non-erythrocytic 1)
- STAG1 (STAG1 cohesin complex component)
- STK11 (serine/threonine kinase 11)
- TNK1 (tyrosine kinase non receptor 1)
- TP53 (tumor protein p53)
- TPX2 (TPX2 microtubule nucleation factor)
- TRIM24 (tripartite motif containing 24)
- TRIM62 (tripartite motif containing 62)
- TXNIP (thioredoxin interacting protein)
- UACA (uveal autoantigen with coiled-coil domains and ankyrin repeats)

Link: http://www.informatics.jax.org/searches/Phat.cgi?id=MP:0003331
